Organism: Homo sapiens
Source: GenCC gene-disease validity submissions

Genes (1):
- CETP (cholesteryl ester transfer protein): strong (autosomal dominant, Labcorp Genetics (formerly Invitae)) PMID:1200546 PMID:8906592

Disease: cholesterol-ester transfer protein deficiency
Identifier: MONDO:0007744
